# giant axonal neuropathy 2

Organism: Drosophila melanogaster
Source: Alliance of Genome Resources disease annotations
Evidence codes: IEA electronic annotation

An axonal neuopathy that is characterized by distal sensory impairment, lower extremity muscle weakness and atrophy, and giant axonal swelling with neurofilament accumulation, and has material basis in autosomal dominant inheritance of heterozygous mutation in the DDB1- and CUL4-associated factor 8 (DCAF8) gene on chromosome 1q23.

Associated genes (1):
- CG8001 (uncharacterized protein): implicated via orthology, IEA based on DCAF8 (Hsa)

Identifier: DOID:0090069
Synonyms: DCAF8-related condition; GAN2; giant axonal neuropathy 2, autosomal dominant; giant axonal neuropathy, autosomal dominant
Parent terms: is a autosomal dominant disease; is a Giant Axonal Neuropathy
